GO0071392 cellular response to estradiol stimulus
Homo sapiens, miEAA, miRWalk GO mature

microRNAs (7):
hsa-let-7e-5p, hsa-miR-106a-5p, hsa-miR-16-5p, hsa-miR-192-5p, hsa-miR-215-5p, hsa-miR-29c-3p, hsa-miR-335-5p
